single strand break repair
Candida albicans SC5314, Gene Ontology annotations

The repair of single strand breaks in DNA. Repair of such breaks is mediated by the same enzyme systems as are used in base excision repair.

Identifier: GO:0000012
Parent terms: is a DNA repair
Aspect: biological process
Evidence codes: IBA biological aspect of ancestor

Genes annotated directly (3):
- CAALFM_C202290CA (polynucleotide 3'-phosphatase): involved in, IBA
- CAALFM_CR03440WA (uncharacterized protein): involved in, IBA
- CAALFM_CR03590CA (DNA 5'-adenosine monophosphate hydrolase): involved in, IBA
